Organism: Mus musculus
Source: MouseCyc, ConsensusPathDB

Genes (3):
Eci2, Ehhadh, Eci1

Pathway: fatty acid β-oxidation III (unsaturated, odd number)
